Organism: Canis lupus familiaris
Source: Gene Ontology annotations
Aspect: molecular function
Evidence codes: IEA electronic annotation

Genes annotated directly (3):
- ST3GAL4: enables, IEA
- ST3GAL6: enables, IEA
- ST3GAL3: enables, IEA

GO term: N-acetyllactosaminide alpha-2,3-sialyltransferase activity
Catalysis of the reaction: a beta-D-galactosyl-(1->4)-N-acetyl-beta-D-glucosaminyl derivative + CMP-N-acetyl-beta-neuraminate = an N-acetyl-alpha-neuraminyl-(2->3)-beta-D-galactosyl-(1->4)-N-acetyl-beta-D-glucosaminyl derivative + CMP + H+.
Identifier: GO:0008118
Synonyms: N-acetyllactosaminide alpha-2,3-sialyltransferase
Parent terms: is a sialyltransferase activity
